TBX1 (T-box transcription factor 1)
Homo sapiens, ChEA3, Enrichr query co-occurrence library

Content: the 300 genes that most often appear with the factor in gene lists submitted for enrichment analysis

Co-occurring genes (297):
PTP4A3 TINAGL1 FOXC1 EGR1 PXDN CELSR1 PLPPR3 BHLHE40 NCOA3 PITX2 FOS SERPINB8 PITX1 HOOK2 ATF3 ANK1 MRTFA EGR2 NFIX GATA2 TBX3 DLEC1 IGF2 MSX1 SOX9
IGFBP5 THBS1 TFAP2A FGFR1 SOX18 GDF15 COL1A1 FOXC2 RUNX1 OSER1 IRX3 GATA3 DDR2 FZD9 FOXF2 LHX2 SOX17 DLX2 LEF1 CHD6 HHAT KLF4 CXCL10 LOXL2 FOSB
COL5A1 SIM2 EGR3 TBX2 LMX1B MAFB GADD45B CXCL12 AURKB SIX1 LRIG1 EFNA2 NFATC1 VSIG2 LTBP4 COL18A1 ALX4 LPAR1 MECOM SMAD6 CASZ1 TFAP2C PDGFRA PRDM16 KLF2
MN1 ZBTB16 NPPC CYP1B1 CCN1 FGFR3 NR2F2 CCND1 BMP4 IGFBP3 FOXQ1 CCN2 CACNA1A SCARF2 CLDN5 PRDM1 FN1 HLX DLX1 HIC1 PGF VEGFA ATOH8 SFRP1 DUSP4
NFIA THBD KCNMA1 ALDH1A2 FLI1 NR4A3 NTN1 KAZALD1 ETS1 COL2A1 FST SFRP2 CCND2 CDKN1A CDKN1C CADPS2 EBF3 MSX2 EPAS1 JAG1 MEIS1 RORA IGFBP2 TGM2 CXCR4
HSPB1 EN2 DPYSL2 TNFAIP2 MRC2 EDN1 BDNF SIX2 SOX4 GATD3 MEIS2 CRLF1 GATA6 ONECUT2 GLI2 TBX15 GRB10 NR4A1 FGFR2 COL4A2 TIMP3 SOX11 CD44 FLT1 ID4
SOCS3 LMO2 MELTF ID1 SLC6A2 EGFR TGFBI RARA MGP MDK NFIB HOOK1 COL6A1 HOXB3 KIF26B GBX2 MEGF6 ID3 BCL11A ERG TGFB2 SOX2 RUNX3 ALDH1A3 LFNG
ITGB4 MCAM SGK1 C1QTNF1 NR2F1 PDGFB OBSCN FOXF1 HEY1 PLXND1 SOX7 CEBPD PLEC FLNC NR4A2 WNT5A FOXP2 JUNB CEBPA IRF7 COL4A1 OTX1 NPRL3 TCF7L2 COL3A1
MYL9 CACNA1C GMPR BMP2 JUN CYP26B1 ZIC1 NOTCH3 FBN1 ADGRA2 ICAM1 CREB3L1 PPARG PCDHB16 AKAP12 UNC5B TWIST1 GATA4 PRICKLE1 INHBB NR5A1 BCL11B SMIM29 ADM MMP2
KIF26A ADAMTS1 LAMA5 NAV2 PLAGL1 IRX2 DUSP12 DLL4 RGMA MEF2C FBLN1 VDR EPHA2 BTG2 CXXC1 IGFBP6 DUSP5 PRRX1 KIT EFNB2 TAGLN NPAS2 COLEC11 GNAS CSTB
BMP6 SNAI2 LGALSL CPA4 WNT11 CACNA1H GSN NRXN2 TNS1 TWIST2 MEST PKN1 RBFOX1 PMEPA1 PAX6 FOXA2 MLF2 CDH11 SLC7A2 TSC22D3 DDIT4 HOXB6 EEF1A2 NELL2 TXNIP
PTPRU VWF SLC16A3 ZIC2 ADAMTSL4 CDKN2A PCDH7 FBXO32 EYA2 FSCN1 FXYD6 FOXA1 BARX1 DSP LOX ESR1 C3 EFNA1 COL15A1 PTGS2 HSPG2 PDGFA
